# Zinc activated channels (ZACN)

Organism: Homo sapiens
Source: HGNC gene groups

Zinc-activated ion channel (ZAC), is a human protein encoded by the ZACN gene. ZAC forms a cation-permeable ligand-gated ion channel of the 'Cys-loop' superfamily. The ZAC gene is present in humans and dogs, but no ortholog is thought to exist in the rat or mouse genomes. References: PMID:12381728.

Members (1):
- ZACN (zinc activated ion channel)

Identifier: HGNC group 176
Parent terms: subgroup of Ligand gated ion channels
